# linsitinib

Organism: Homo sapiens
Source: Probes & Drugs

Targets (24):
- ADCK5 (aarF domain containing kinase 5): biochemical pActivity 6.7
- MAP4K3 (mitogen-activated protein kinase kinase kinase kinase 3): biochemical pActivity 4.81
- AURKB (aurora kinase B): biochemical pActivity 5.75
- MAPK3 (mitogen-activated protein kinase 3): cellular pActivity 7.55
- FECH (ferrochelatase): biochemical pActivity 5.38
- MAP2K5 (mitogen-activated protein kinase kinase 5): biochemical pActivity 5.18
- MAP2K2 (mitogen-activated protein kinase kinase 2): biochemical pActivity 5.94
- PIP4K2C (phosphatidylinositol-5-phosphate 4-kinase type 2 gamma): biochemical pActivity 5.25
- MAP4K5 (mitogen-activated protein kinase kinase kinase kinase 5): biochemical pActivity 6.21
- MAPK9 (mitogen-activated protein kinase 9): biochemical pActivity 5.67
- FLT3 (fms related receptor tyrosine kinase 3): biochemical pActivity 6.51
- RIPK2 (receptor interacting serine/threonine kinase 2): biochemical pActivity 5.87
- RIPK3 (receptor interacting serine/threonine kinase 3): biochemical pActivity 5.22
- MAP2K1 (mitogen-activated protein kinase kinase 1): biochemical pActivity 6.45
- IGF1R (insulin like growth factor 1 receptor): inhibitor; biochemical pActivity 7.46; cellular pActivity 7.68; drug target
- MAP4K2 (mitogen-activated protein kinase kinase kinase kinase 2): biochemical pActivity 7.17
- ABCG2 (ATP binding cassette subfamily G member 2 (JR blood group)): cellular pActivity 6.98
- MET (MET proto-oncogene, receptor tyrosine kinase): biochemical pActivity 6.4
- LATS1 (large tumor suppressor kinase 1): biochemical pActivity 6.71
- ABCB1 (ATP binding cassette subfamily B member 1): cellular pActivity 5.68
- MAPK11 (mitogen-activated protein kinase 11): biochemical pActivity 8.0
- MAPK1 (mitogen-activated protein kinase 1): cellular pActivity 7.55
- INSRR (insulin receptor related receptor): inhibitor; biochemical pActivity 7.12; cellular pActivity 7.68
- INSR (insulin receptor): inhibitor; biochemical pActivity 7.12; cellular pActivity 7.68
